Organism: Homo sapiens
Source: miEAA, NPInter mature

microRNAs (35):
- hsa-miR-200a-3p
- hsa-miR-219a-2-3p
- hsa-miR-711
- hsa-miR-548h-5p
- hsa-miR-559
- hsa-miR-92a-1-5p
- hsa-miR-3173-3p
- hsa-miR-4300
- hsa-miR-635
- hsa-miR-548d-3p
- hsa-miR-1202
- hsa-miR-548w
- hsa-miR-1255a
- hsa-miR-1253
- hsa-miR-92b-3p
- hsa-miR-548a-5p
- hsa-miR-367-3p
- hsa-miR-548j-5p
- hsa-miR-1255b-5p
- hsa-miR-548c-3p
- hsa-miR-377-3p
- hsa-miR-144-3p
- hsa-miR-433-3p
- hsa-miR-1827
- hsa-miR-548b-3p
- hsa-miR-3150a-3p
- hsa-miR-141-3p
- hsa-miR-363-3p
- hsa-miR-513b-5p
- hsa-miR-624-3p
- hsa-miR-548i
- hsa-miR-32-3p
- hsa-miR-25-3p
- hsa-miR-920
- hsa-miR-1304-5p

microRNA set: SPRYD4
